Creatine phosphokinase serum increased
Homo sapiens, DisGeNET, all sources

UMLS: C0241005
Class: Finding

Score 0.3 or more (1):
CAV3

Score 0.1 to 0.3 (227):
ACADM, ACADVL, ACTA1, ACTC1, ACTN2, AGL, AHCY, SLC25A4, AR, ATP5F1D, C1QBP, SLC25A20, CAPN3, CASQ1, CFL2, CHKB, COL4A1, COL6A1, COL6A2, COL6A3, COL12A1, CPT1A, CPT2, CRYAB, DAG1,
DES, DGUOK, DMD, DNA2, DNM2, DPAGT1, DSG2, ELN, EMD, ENO3, FKTN, FHL1, FHL2, FLNC, FRG1, GAA, GFPT1, B4GALT1, GTF2I, HINT1, HNRNPA1, HNRNPA2B1, HSPG2, ITGA7, KCNA1,
LAMA2, LAMA4, LAMP2, LDHA, LIMK1, LIPE, LMNA, MPZ, MT-CO1, MT-CO2, MT-CO3, MT-ND1, MT-ND4, MT-ND5, MT-ND6, MT-TF, MT-TH, MT-TL1, MT-TQ, MT-TS1, MT-TS2, MT-TW, MVK, MYBPC3, MYH6,
MYH7, NEB, NEFH, NEFL, NOTCH3, OCRL, PDK3, PGAM2, PHKA1, PKD1, PLEC, PLN, POLG, PSEN1, PSEN2, PYGM, RAF1, RFC2, RYR1, SCN4A, SCN5A, SDHA, SGCA, SGCB, SGCD,
SGCG, SLC16A1, STIM1, TAFAZZIN, TBCD, TK2, TMPO, TNNC1, TNNI3, TNNT2, TPM1, TPM2, TTN, VCL, VCP, CLIP2, XK, CNBP, CSRP3, PABPN1, DYSF, PLA2G6, LTBP4, TCAP, SUCLA2,
DPM1, DPM2, SYNJ1, SQSTM1, TAF1A, BAZ1B, AIFM1, LARGE1, MYOT, BAG3, GTF2IRD1, GOSR2, MATR3, AP5Z1, HNRNPDL, GNE, DNAJB6, ABCC9, TSFM, KLHL41, MICU1, CAP2, NEBL, POMT1, TXNRD2,
RBCK1, B4GAT1, POPDC1, LDB3, POLG2, DOLK, TRIM32, SETX, LPIN1, SYNE2, VPS13A, ASTN2, SYNE1, SMCHD1, ISCU, PIK3R5, TOR1AIP1, TBL2, ANKRD1, COQ2, STRN4, GMPPB, POMT2, DMGDH, RRM2B,
SSUH2, TRAPPC2L, INPP5K, GDAP1, DPM3, FKBP14, MSTO1, POMGNT1, LIMS2, TMEM165, LMOD3, TWNK, POGLUT1, PNPLA2, GATAD1, TRPV4, TRAPPC11, PRDM16, SIL1, COA7, FKRP, TMEM43, USB1, PPCS, NARS2,
PYROXD1, C19orf12, POMK, COG8, MYPN, ORAI1, POMGNT2, PIGY, ALG2, NEXN, COG7, MGME1, TANGO2, B3GALNT2, ALG14, VMA21, ANO5, RBM20, CAVIN1, SLC25A42, DOK7, KY, FAM111B, MYMK, CHCHD10,
CRPPA, DUX4
